P02724 Alanine biosynthesis
Homo sapiens, miEAA, miRWalk Pathways mature

microRNAs (8):
hsa-let-7a-5p hsa-let-7b-5p hsa-miR-155-5p hsa-miR-21-5p hsa-miR-32-5p hsa-miR-484 hsa-miR-615-3p hsa-miR-769-5p
